Gene set: secondary metabolic process
Species: Homo sapiens
Database: Harmonizome dataset GO Biological Process Annotations 2015
Description: The chemical reactions and pathways resulting in many of the chemical changes of compounds that are not necessarily required for growth and maintenance of cells, and are often unique to a taxon. In multicellular organisms secondary metabolism is generally carried out in specific cell types, and may be useful for the organism as a whole. In unicellular organisms, secondary metabolism is often used for the production of antibiotics or for the utilization and acquisition of unusual nutrients. (Gene Ontology, GO_0019748)
Link: http://amigo.geneontology.org/amigo/term/GO:0019748
Set type: biological process

Genes (45):
AKR1B1 AKR1B10 AKR1C1 AKR1C2 AKR1C3 AKR1C4 AKR7A2 ARL1 AS3MT ASIP ATN1 BCL2 BDH2 CBR4 CITED1 COQ6 CTNS CYP1A1 CYP1A2 CYP1B1 CYP2A13 CYP2A6 CYP2A7 CYP2D6 CYP2W1
DCT DDC DDT EPHX2 FMO1 FMO2 KMO MC1R MYO5A OCA2 PMEL PON3 SLC45A2 STAR TH TRPC1 TYR TYRP1 UGT1A7 UGT1A8
